ZBTB48 (zinc finger and BTB domain containing 48)
Homo sapiens, TransmiR v3, ChIP-seq

Level 1: binding at a predicted promoter (116):
hsa-mir-9-3, hsa-mir-5704, hsa-mir-3648-1, hsa-mir-26b, hsa-mir-9898, hsa-mir-563, hsa-mir-4763, hsa-mir-1291, hsa-mir-6738, hsa-mir-1908, hsa-mir-658, hsa-mir-3913-2, hsa-mir-1976, hsa-mir-3194, hsa-mir-568, hsa-mir-4683, hsa-mir-10396b, hsa-mir-4706, hsa-mir-151a, hsa-mir-4285, hsa-mir-4515, hsa-mir-98, hsa-mir-1303, hsa-mir-12130, hsa-mir-3619,
hsa-mir-422a, hsa-mir-4793, hsa-mir-197, hsa-mir-10397, hsa-mir-3064, hsa-mir-582, hsa-mir-3140, hsa-mir-6742, hsa-mir-12136, hsa-mir-609, hsa-mir-1302-2, hsa-mir-1302-10, hsa-mir-3671, hsa-mir-3195, hsa-mir-8078, hsa-mir-1302-11, hsa-mir-4781, hsa-mir-4712, hsa-mir-6131, hsa-mir-8066, hsa-mir-6717, hsa-mir-5707, hsa-mir-10522, hsa-mir-4530, hsa-mir-1915,
hsa-mir-9718, hsa-mir-3680-1, hsa-mir-330, hsa-mir-7161, hsa-mir-9986, hsa-mir-3692, hsa-mir-651, hsa-mir-153-1, hsa-mir-3134, hsa-mir-4427, hsa-let-7a-3, hsa-mir-6874, hsa-mir-1294, hsa-mir-153-2, hsa-mir-146b, hsa-mir-625, hsa-mir-6505, hsa-mir-3714, hsa-mir-4511, hsa-mir-1281, hsa-mir-10392, hsa-let-7f-2, hsa-mir-4522, hsa-mir-595, hsa-mir-3678,
hsa-mir-3913-1, hsa-mir-92b, hsa-mir-1255a, hsa-mir-3674, hsa-mir-3128, hsa-mir-3650, hsa-mir-5047, hsa-mir-1301, hsa-mir-1255b-2, hsa-mir-6724-2, hsa-mir-4796, hsa-mir-204, hsa-mir-3171, hsa-mir-8089, hsa-mir-6089-1, hsa-mir-4301, hsa-mir-1302-3, hsa-mir-6859-1, hsa-mir-4434, hsa-mir-6762, hsa-mir-676, hsa-mir-583, hsa-mir-101-1, hsa-mir-6516, hsa-mir-6077,
hsa-mir-632, hsa-mir-7-3, hsa-mir-6724-1, hsa-mir-486-1, hsa-mir-491, hsa-mir-4267, hsa-mir-6887, hsa-mir-6796, hsa-mir-4477a, hsa-mir-6859-2, hsa-let-7b, hsa-mir-6724-3, hsa-mir-6724-4, hsa-mir-3141, hsa-mir-4503, hsa-mir-10401

Level 2: binding at a promoter supported by high-throughput data (89):
hsa-mir-1296, hsa-mir-5089, hsa-mir-562, hsa-mir-4447, hsa-mir-1273d, hsa-mir-6751, hsa-mir-4741, hsa-mir-6865, hsa-mir-3942, hsa-mir-6868, hsa-mir-553, hsa-mir-6879, hsa-mir-450b, hsa-mir-3121, hsa-mir-4677, hsa-mir-7110, hsa-mir-30b, hsa-mir-584, hsa-mir-3654, hsa-mir-30d, hsa-mir-4452, hsa-mir-503, hsa-mir-6844, hsa-mir-664a, hsa-mir-5697,
hsa-mir-6875, hsa-mir-7856, hsa-mir-5584, hsa-mir-4751, hsa-mir-6806, hsa-mir-6797, hsa-mir-5585, hsa-mir-577, hsa-mir-6825, hsa-mir-3605, hsa-mir-3679, hsa-mir-5009, hsa-mir-4470, hsa-mir-4730, hsa-mir-4764, hsa-mir-1226, hsa-mir-1178, hsa-mir-8077, hsa-mir-6726, hsa-mir-454, hsa-mir-6854, hsa-mir-616, hsa-mir-542, hsa-mir-626, hsa-mir-4744,
hsa-mir-4315-2, hsa-mir-6792, hsa-mir-4315-1, hsa-mir-6866, hsa-mir-598, hsa-mir-6734, hsa-mir-6853, hsa-mir-589, hsa-mir-585, hsa-mir-8075, hsa-mir-5586, hsa-mir-320a, hsa-mir-424, hsa-mir-499a, hsa-mir-450a-2, hsa-mir-6877, hsa-mir-7106, hsa-mir-5094, hsa-mir-3614, hsa-mir-301a, hsa-mir-1537, hsa-mir-8485, hsa-mir-5682, hsa-mir-2277, hsa-mir-1268b,
hsa-mir-6859-3, hsa-mir-630, hsa-mir-450a-1, hsa-mir-4438, hsa-mir-548d-1, hsa-mir-6864, hsa-mir-4458, hsa-mir-6884, hsa-mir-659, hsa-mir-6852, hsa-mir-6736, hsa-mir-548al, hsa-mir-7976, hsa-mir-218-2
